# activation of cysteine-type endopeptidase activity involved in apoptotic process (GO:0006919)

Organism: Mus musculus
Source: miEAA, GO Annotations indirect mature

microRNAs (161):
mmu-miR-146a-5p, mmu-miR-29a-3p, mmu-miR-875-5p, mmu-miR-1903, mmu-miR-324-3p, mmu-miR-467f, mmu-miR-129-1-3p, mmu-miR-449a-5p, mmu-miR-500-3p, mmu-miR-122-5p, mmu-miR-7a-5p, mmu-miR-1967, mmu-miR-351-5p, mmu-miR-23a-3p, mmu-miR-5125, mmu-miR-7a-1-3p, mmu-miR-429-3p, mmu-miR-374b-5p, mmu-miR-23b-5p, mmu-miR-665-3p, mmu-miR-1187, mmu-miR-466o-3p, mmu-miR-5127, mmu-miR-3065-5p, mmu-miR-539-3p,
mmu-let-7c-5p, mmu-miR-17-5p, mmu-miR-1193-5p, mmu-miR-451a, mmu-miR-1194, mmu-miR-29b-3p, mmu-miR-466f-3p, mmu-miR-3089-5p, mmu-miR-1198-5p, mmu-miR-339-5p, mmu-miR-21a-5p, mmu-miR-466d-5p, mmu-miR-466c-3p, mmu-miR-188-5p, mmu-miR-9-5p, mmu-miR-362-5p, mmu-miR-741-3p, mmu-miR-342-3p, mmu-miR-106b-5p, mmu-miR-379-5p, mmu-miR-150-5p, mmu-miR-344e-3p, mmu-miR-466q, mmu-miR-129-2-3p, mmu-miR-139-5p,
mmu-miR-541-5p, mmu-miR-223-3p, mmu-miR-434-3p, mmu-miR-7a-2-3p, mmu-miR-297b-3p, mmu-miR-136-5p, mmu-miR-200c-3p, mmu-miR-344d-3p, mmu-miR-654-5p, mmu-miR-466i-5p, mmu-miR-297a-5p, mmu-miR-298-5p, mmu-miR-712-5p, mmu-miR-466p-3p, mmu-miR-10a-5p, mmu-miR-340-5p, mmu-miR-1839-5p, mmu-miR-19b-3p, mmu-miR-5135, mmu-miR-1968-5p, mmu-miR-466m-3p, mmu-miR-3082-3p, mmu-miR-590-3p, mmu-miR-1971, mmu-miR-615-5p,
mmu-miR-27a-3p, mmu-miR-669e-5p, mmu-miR-132-3p, mmu-miR-410-3p, mmu-miR-669m-3p, mmu-miR-1896, mmu-miR-19a-3p, mmu-miR-200b-3p, mmu-miR-155-5p, mmu-miR-1941-5p, mmu-miR-24-3p, mmu-miR-466b-3p, mmu-miR-362-3p, mmu-miR-466a-5p, mmu-miR-466e-5p, mmu-miR-1981-5p, mmu-miR-703, mmu-miR-466k, mmu-miR-301b-3p, mmu-miR-3071-5p, mmu-miR-296-3p, mmu-miR-7b-5p, mmu-miR-369-3p, mmu-miR-466a-3p, mmu-miR-344-3p,
mmu-miR-26a-5p, mmu-miR-148a-3p, mmu-miR-344c-3p, mmu-miR-329-3p, mmu-miR-5119, mmu-miR-582-5p, mmu-miR-511-3p, mmu-miR-140-5p, mmu-miR-217-5p, mmu-miR-878-5p, mmu-miR-125a-5p, mmu-miR-128-3p, mmu-miR-1188-5p, mmu-miR-133a-3p, mmu-miR-466e-3p, mmu-miR-3471, mmu-miR-297c-5p, mmu-miR-1b-5p, mmu-miR-452-3p, mmu-miR-3102-3p, mmu-miR-466d-3p, mmu-miR-30e-5p, mmu-miR-23b-3p, mmu-miR-148b-3p, mmu-miR-466n-3p,
mmu-miR-377-3p, mmu-miR-3082-5p, mmu-miR-1195, mmu-miR-152-3p, mmu-miR-3102-5p, mmu-miR-125b-5p, mmu-miR-21a-3p, mmu-miR-297b-5p, mmu-miR-804, mmu-miR-3473a, mmu-miR-381-3p, mmu-miR-124-3p, mmu-miR-3095-5p, mmu-miR-501-3p, mmu-miR-375-3p, mmu-miR-467g, mmu-miR-338-5p, mmu-miR-3110-5p, mmu-miR-875-3p, mmu-miR-466i-3p, mmu-miR-212-3p, mmu-miR-654-3p, mmu-let-7b-5p, mmu-miR-466p-5p, mmu-miR-466l-5p,
mmu-miR-709, mmu-miR-425-5p, mmu-miR-15a-5p, mmu-miR-185-5p, mmu-miR-669f-3p, mmu-miR-149-5p, mmu-miR-27b-3p, mmu-miR-467a-5p, mmu-miR-431-5p, mmu-miR-882, mmu-miR-1a-3p
